Transcription factor: ZIC4 (Zic family zinc finger 4)
Species: Homo sapiens
Database: ChEA3 tissue library, breast
Content: genes co-expressed with the factor in samples of this tissue

Co-expressed genes (300):
PRAMEF8, OR10C1, ZIC3, PITX2, OR5P3, OR8A2P, OR5AU1, LYZL1, FAM181A, FAM90A11, RP11-22C11.1, RP11-49K24.5, RP11-97O12.3, MTND4LP24, RP11-173E2.1, OR4C1P, RP11-679I18.4, TAAR6, AC018717.2, RP11-405F3.2, HNRNPA1P20, FAM25EP, RP11-419L9.1, RP11-408E5.6, RP11-3L10.3,
RP11-137P24.5, GSTA10P, CTC-479C5.6, HDGFL1, MTCO1P35, RPSAP57, PNMA6A, ZNF861P, CFAP144P2, ATP6V0E1P2, UGT1A2P, KHDC1P1, MBD3L4, RP3-465N24.5, ADAM20P3, XTBD1P2, RPS3P7, A3GALT2, SHISA6, OR6D1P, OR8B9P, MLNR, IHH, HES3, FBLL1,
SLC25A45, OR7E104P, AC023908.1, SLC32A1, PRSS3P3, OR7E66P, PROP1, CEACAMP6, RPL5P7, HNRNPA1P35, RBAK-RBAKDN, HNRNPA1P2, RP11-710E1.1, GPX5, KIF5A, OR10AD1, GDF6, GSX2, RP11-18B16.1, MAGEB18, IQCC, PRAMEF6, RP11-941H19.1, CDK7P1, LONRF2P2,
UCN3, BHLHA9, OR10R3P, RP4-631H13.5, MBD3L3, INO80B, TRIM62, PSMC1P4, OR2L5, AE000658.25, RP1-292L20.2, CRIPTOP5, XXBAC-B33L19.15, CRTC2, ZNHIT1P1, OR4C49P, AC007394.3, CYP11B1, RP11-107G24.3, NUTF2P8, OR6E1P, OR7E83P, CH17-184J24.1, SPATA31A1, OR8A3P,
OR1N2, RP11-790I12.6, OR6C1, OR56A3, MRGPRE, RP11-163O19.8, HHATL, HNRNPA3P7, SMPD4P2, RP11-812D23.1, TLR12P, RPL12P10, SYNDIG1L, RP11-53I6.1, OR52M1, ATP2A3, LIN9, USP17L13, RP11-693J15.3, TRBV12-3, KRT8P43, RP11-64K12.1, U40455.1, RP11-5A11.1, DUS2,
OR5M2P, SYNDIG1, HNRNPA1P51, HNRNPA1P4, TPO, AC006483.5, RP11-851M3.1, MYH7B, PRAMEF5, BNIP3P39, OR7E41P, SLC6A13, RP11-10G12.2, RP11-19N8.2, SNX6P1, NACAP7, GUSBP4, FKBP4P6, USP24P1, RP11-288K12.1, OR4A1P, SPCS2P3, RP11-500M8.6, HNRNPLP1, MTND1P28,
AC011406.2, RP11-158I3.1, NXF3, RP11-411B10.8, CTRB1, IFNA7, VN1R96P, CTB-88F18.2, RPRML, TSLIG2, PRAMEF22, ZIC1, RP11-565J7.1, MTND2P14, RP11-568J23.1, SPEG, TGIF2P1, CTD-2224J9.8, RBM22P6, LRFN2, RNASE9, U82695.5, GNB3, ZNF750, GAPDHP26,
CRNN, GIT2, VDR, C6orf47, MIA-RAB4B, AP000361.2, ST8SIA3, CACNG2, MSANTD2P1, GPR31, C8G, RP5-994D16.12, SCGB2B2, NPHS1, PPP1R14D, ZXDA, NOXRED1, RPSAP2, SLC45A4, SPATA31A3, EID2B, TUBB8P4, RP11-388K12.3, PRAMEF18, IGKV1OR-2,
GAREM2, DNM1P31, FAM32BP, RP11-89K11.1, AC004159.1, SUMO2P14, SSTR3, DNAH3, CACNG7, FAM90A26, RPSAP14, TEKT2, GLS2, TMEM178A, AC094019.4, CDIPT, SIAH1, RPL32P3, EPHA6, SPMIP3, B3GAT2, RP11-163O19.1, HOXA2, TUBBP1, PPP1R17,
SNAP23P1, AP000357.4, THAP12P9, DCAF12L2, RP11-69H7.2, MESP2, ARK2C, R3HDM1, ZNF589, AC023491.2, ADORA3, SDR9C7, NHERF4, ACTR3BP3, TRBV7-9, MUS81, SNAP91, FAM185A, CCL24, GNAQP1, MAP3K3, OR7C1, PSMD4P1, STAR, MTND4P5,
IGKV1OR9-2, FTLP1, IGKV3D-31, GGTLC2, RP11-403I13.4, ZXDB, RP11-146B14.1, GZMH, TMEM222, GALNT8, PPIAP3, MTND5P15, OR4K3, SUMO2P17, RP11-346I3.2, ACVR2B, SPAG11B, AQP6, TNRC18P3, SGO1, HLA-H, ZYG11A, TICRR, MAPK10, ZSWIM5,
DNM1P30, QTRT2, ARL4AP2, KRT32, ATXN7L3, RPL23AP76, CH507-154B10.3, ZNF23, AC006987.4, RP11-163O19.11, RPL9P25, RP11-526D8.7, UBOX5, ZNF585A, RP3-499B10.3, RP11-190C22.1, PRAMEF25, OR8A1, CTD-2102P23.1, RARB, MB21D2, ZNF517, HEATR6, RP1-47A17.1, PABPN1L
